# protein-containing complex localization

Organism: Sus scrofa
Source: Gene Ontology annotations
Aspect: biological process
Evidence codes: IEA electronic annotation; ISS sequence or structural similarity

A localization process that acts on a protein complex; the complex is transported to, or maintained in, a specific location.

Genes annotated directly (1):
- BIRC5 (baculoviral IAP repeat containing 5): involved in, ISS

Genes annotated directly: involved in, IEA (5):
AKAP9 CEP192 EZR NACC2 SMAD7

Further genes annotated to more specific terms (32):
- PCM1 (pericentriolar material 1)
- CACNG7 (calcium voltage-gated channel auxiliary subunit gamma 7)
- MZT1 (mitotic spindle organizing protein 1)
- RAB11A (RAB11A, member RAS oncogene family)
- DLG2 (discs large MAGUK scaffold protein 2)
- NSG1 (neuronal vesicle trafficking associated 1)
- NRXN3 (neurexin 3)
- AP3D1 (adaptor related protein complex 3 subunit delta 1)
- CALY (calcyon neuron specific vesicular protein)
- LHFPL4 (LHFPL tetraspan subfamily member 4)
- CACNG2 (calcium voltage-gated channel auxiliary subunit gamma 2)
- GRIP2 (glutamate receptor interacting protein 2)
- VPS35 (VPS35 retromer complex component)
- SCRIB (scribble planar cell polarity protein)
- NETO2 (neuropilin and tolloid like 2)
- ERBB4 (erb-b2 receptor tyrosine kinase 4)
- IPO9 (importin 9)
- NDC1 (NDC1 transmembrane nucleoporin)
- DZIP1 (DAZ interacting zinc finger protein 1)
- ERBIN (erbb2 interacting protein)
- LMNB1 (lamin B1)
- C1QL3 (complement C1q like 3)
- ERBB2 (erb-b2 receptor tyrosine kinase 2)
- NSG2 (neuronal vesicle trafficking associated 2)
- LGI1 (leucine rich glioma inactivated 1)
- FXR1 (FMR1 autosomal homolog 1)
- LMNA (lamin A/C)
- AKIRIN2 (akirin 2)
- NETO1 (neuropilin and tolloid like 1)
- SPAG17 (sperm associated antigen 17)
- C1QL2 (complement C1q like 2)
- RAB8A (RAB8A, member RAS oncogene family)

Identifier: GO:0031503
Synonyms: establishment and maintenance of protein complex localization; protein complex localisation
Parent terms: is a macromolecule localization
Child terms with annotated genes: proteasome localization (2); gamma-tubulin complex localization (1); nuclear pore localization (4); neurotransmitter receptor transport (11); neurotransmitter receptor localization to postsynaptic specialization membrane (12); protein-containing complex localization to centriolar satellite (2); intramanchette transport (1)
